# heme oxygenase (decyclizing) activity

Organism: Rattus norvegicus
Source: Gene Ontology annotations
Aspect: molecular function
Evidence codes: IBA biological aspect of ancestor; IDA direct assay; IEA electronic annotation; ISO sequence orthology; TAS traceable author statement

Catalysis of the reaction: heme b + 3 O2 + 3 reduced [NADPH-hemoprotein reductase] = biliverdin + CO + Fe2+ + H+ + 3 H2O + 3 oxidized [NADPH-hemoprotein reductase].

Genes annotated directly (2):
- Hmox1 (heme oxygenase 1): enables, IDA PMID:11854317; IDA PMID:1575508; IDA PMID:1935972; IDA PMID:3865203; 3 more
- Hmox2 (heme oxygenase 2): enables, TAS PMID:12114211; IDA PMID:1575508; IDA PMID:2185251; IEA; 2 more

Identifier: GO:0004392
Synonyms: haem oxygenase (decyclizing) activity
Parent terms: is a oxidoreductase activity, acting on paired donors, with incorporation or reduction of molecular oxygen, reduced flavin or flavoprotein as one donor, and incorporation of one atom of oxygen
